# somatostatin signaling pathway

Organism: Sus scrofa
Source: Gene Ontology annotations
Aspect: biological process
Evidence codes: IEA electronic annotation

A G protein-coupled receptor signaling pathway initiated by somatostatin binding to a somatostatin receptor (SSTR), and ending with the regulation of a downstream cellular process, e.g. transcription.

Genes annotated directly: involved in, IEA (5):
SST, SSTR1, SSTR2, SSTR3, SSTR5

Identifier: GO:0038170
Synonyms: somatostatin signalling pathway; somatostatin-activated somatostatin receptor signaling pathway; somatostatin-mediated signaling pathway; somatotrophin release inhibiting factor signaling pathway; SRIF signaling pathway; SST signaling pathway
Parent terms: is a hormone-mediated signaling pathway; is a somatostatin receptor signaling pathway
